Ureteral obstruction
Homo sapiens, Human Phenotype Ontology gene annotations

Obstruction of the flow of urine through the ureter.

Identifier: HP:0006000
Parent terms: is a Abnormal ureter physiology
Child terms with annotated genes: Ureteral stenosis (35)

Genes with this phenotype in their diseases (7):
- LAMA3 (laminin subunit alpha 3): Severe generalized junctional epidermolysis bullosa (ORPHA:79404, occasional)
- LAMC2 (laminin subunit gamma 2): Severe generalized junctional epidermolysis bullosa (ORPHA:79404, occasional)
- ATP7A (ATPase copper transporting alpha): occipital horn syndrome (OMIM:304150)
- GRHPR (glyoxylate and hydroxypyruvate reductase): Primary hyperoxaluria type 2 (ORPHA:93599, frequent)
- LAMB3 (laminin subunit beta 3): Severe generalized junctional epidermolysis bullosa (ORPHA:79404, occasional)
- MAP3K7 (mitogen-activated protein kinase kinase kinase 7): Frontometaphyseal dysplasia (ORPHA:1826, frequent)
- FLNA (filamin A): Frontometaphyseal dysplasia (ORPHA:1826, frequent); Otopalatodigital syndrome type 2 (ORPHA:90652, frequent)

Further genes annotated to more specific terms (34):
APC2, BRF1, CDH11, CTLA4, DHCR7, DSTYK, EHMT1, EYA1, FEM1B, GNB1, HLA-DPA1, HLA-DPB1, HNF1B, HOXA13, IFT140, KDM6A, KMT2D, MYOD1, NODAL, NSD1, PIGL, PIGT, PRTN3, PTPN22, SETBP1,
SF3B2, SIX1, SIX5, SLC26A1, SLC35A2, SOX17, TBX18, YY1, ZMYM2
